indirect flight muscle precursor cell
Drosophila melanogaster, Alliance of Genome Resources curated wild-type expression

An adepithelial cell of the wing disc that gives rise to an indirect flight muscle cell in the adult. These cells are located around the wing hinge primordium in the wing disc. They are distinguished from other flight muscle precursor cells by their expression of vestigial and zfh1 (Gunage et al., 2014; Zappia et al., 2020).

Identifier: FBbt:00058198
Parent terms: is a adepithelial cell of wing disc

Genes expressed here (4):
- nkd (naked cuticle): (third instar larval stage, transcript expression) PMID:32815271
- nop5 (nop5): (third instar larval stage, transcript expression) PMID:32815271
- vg (vestigial): (third instar larval stage, transcript expression) PMID:32815271
- zfh1 (Zn finger homeodomain 1): (third instar larval stage, transcript expression) PMID:32815271
